# Zic1 (zinc finger protein of the cerebellum 1) (part 2 of 2)

Organism: Mus musculus
Source: TFLink, small- and large-scale evidence

Targets, continued:
Cdc37l1, Ralgapb, Prdm15, Hapln4, Zbtb38, Pofut1, Itgb1bp1, Map1lc3b, Epha1, Cmas, Khk, Snx6, Ccdc77, Mtmr10, Fam53a, Zfp36l2, Gm10295, Sik3, Shroom1, Celf4, Rab32, Mapk3, Tle4, Golga3, Gli3,
Abcb6, Pacsin1, Dnase1l1, Nfic, Utp23, Lypd6, Hemk2, Bclaf1, Ttc21a, Zcrb1, E2f5, Cisd3, Arih2, Zfp513, Cyp39a1, Pum3, Dhx8, Taz, Irgm2, Ptpn3, Hmbs, Lancl2, Tesc, Lnx2, Kiz,
Ifi203, Ppat, Prrc2b, Galnt4, Zfp946, Tcam1, Cenpp, Proser1, Appl2, Arhgef17, Crlf2, Rhobtb2, Zfp426, Ripply3, Dguok, Grid2ip, Mpc2, Arhgef7, Drg1, Slc35c1, Tars2, Tspan17, Dennd6b, Ercc4, Ntrk3,
Dctn5, Plaa, Dleu7, Kif16b, E030018B13Rik, Fgfr1, Tmem175, Nsmce3, Blm, Syne3, Zfp791, Ttbk2, Abcb8, Tcf7, Chka, Derl3, Lrp1, Pacc1, Rnf128, Eif3b, Tsc22d4, Rnf157, Mysm1, Stk17b, Coro7,
Tle3, Map1lc3a, Rsph3b, Ube2j1, Cinp, Furin, Clcc1, Tnks2, Clba1, Gfpt1, Egfl7, Lrfn4, Fbxl7, Top2b, Cbfa2t3, Zfp687, Tmx2, Kif20b, Nudt8, Zfp2, Magi2, Pogz, Atp5pf, Lmcd1, Lypd6b,
Oxr1, Acot4, Zfp346, Wtap, Tap2, Fosl2, Kctd17, Slc35h1, Caln1, Tnnt3, 4933408J17Rik, Ptbp1, Ank1, Med13, Adgrb1, Actn3, Stag1, Hnrnpu, Klhl22, Tesmin, Arpc3, Gfod1, Rhcg, Ndufa12, Smndc1,
Ddx39b, Nek4, Homez, Tsc1, Pla2g12a, Eef1e1, Hsph1, Trabd, Ndufa10, Pnkd, Sp4, Cluh, Tmem47, Pou6f1, Rad51ap1, Gm11733, Dph6, Asb3, Eif4e2, Spaca1, Jmjd6, Tecr, Pex12, Lyrm2, Tmed3,
Tet3, Rnaset2a, Eprs1, Lypla2, Pxk, Grwd1, Sinhcaf, Metap2, Ncbp2as2, Srp72, Prkra, Igsf11, Slc5a3, Abcg2, Evi5, Uvrag, Mrgbp, Actl6a, Ctbs, Tnfaip8, Zfp637, Cdc20b, Bnip1, Rad17, Tmem179b,
Ufd1, Rbm12b2, Sema4c, Gm26938, Micu1, Alg6, Rnf5, Cdca4, Lmna, Meis3, Rffl, Rrp8, Tomm70a, Zrsr2, Cops2, Odc1, Slc38a10, Gapvd1, Man2b2, Gars1, Ca11, Herpud1, Erich1, Ccdc186, Ubtd1,
B4galt2, Elp2, Cyb5r1, Ablim2, R3hcc1l, Elmod2, Ube2j2, Gnptg, Gata2, Shld1, Dctpp1, Zfp521, Fry, Pabpc1l, Tnik, Gpi1, Slc46a3, E4f1, Nrbf2, Gpd2, Skil, Nup155, Prpsap2, Stx7, Slf1,
Rapgef3, Cep20, Mterf3, Commd6, Lsm11, Ccdc127, Herc6, Peli3, Liat1, Atp6v0c, Ankrd6, Hgsnat, Abhd10, Ndufab1, Gem, Ubl5, Zfp119a, Rin3, Nt5c3b, Erc1, Lsm6, Hrh3, Plag1, Lyrm1, Adat1,
Park7, Lysmd2, Ccdc126, Tmem109, Tmx3, Cadm4, Gng10, Mtmr4, Galnt17, Prom2, E2f6, Galnt10, Mettl13, Nudt14, Ptrh2, Metap1d, Chd3, Upp2, Sema4d, Slc25a14, Brd9, Arih1, Trp53bp1, Eef1a1, Klhdc8b,
Haus2, Magi1, Limch1, Slc25a26, Uckl1, Snap47, Unc5d, Socs7, Cryl1, Atg7, Nub1, Pias4, Mtf2, Mettl26, Dnpep, Mitd1, Inip, Slc6a11, Sec11a, Dhodh, Cacng2, Ercc5, Rnf141, Gm10447, Me2,
Slc66a2, Golm2, Atf7ip, Taf6l, Fam163b, Tpd52, H3-3a, Bphl, Kcnh2, Lig4, Scn1a, Atg16l1, Hipk4, Zfp768, Nubp2, Sc5d, Birc5, Gm527, Wscd1, Cnbp, Gad1, Enah, Pygo2, Ptprd, Zfp354c,
Nemp2, Szt2, Kctd18, Samd8, Rapgef1, Sez6l, Cilk1, Zcchc9, Abca14, Tmem222, Rarg, Marchf10, Crbn, Crmp1, Mdc1, Dapk2, Srsf5, Chsy1, Gabpa, Kcnq4, Igsf9b, Fbf1, Kat6a, Mc3r, Cd300lb,
Sec22b, Klhl29, Dolk, Pik3c3, Ssr2, Pde4dip, Ddx19a, Serpinb6a, Anxa6, Mid1, Coxfa4l3, Tnip1, Ush1g, Ilrun, Phf21b, Bloc1s2, Mxi1, Cacna2d2, Atp6ap2, Capzb, Rbm38, Mrps9, Hdhd2, Smyd5, Atp2c1,
Psmg1, Map3k3, Larp4b, Adgb, Trim14, Smc2, Slc35b1, Adcyap1r1, Tmem33, Tspyl3, Galnt11, Cdc123, Tbck, Gucd1, Inca1, Tnfsf9, Slc25a29, Naa30, Cgref1, Kmt5c, Nr4a2, Htr7, Cfap52, Lmnb2, Arf3,
Pum2, Eif3c, Zfp207, Ddost, Dnase2a, Agpat2, Dcun1d1, Sft2d2, Cysrt1, Pdcd10, Trnau1ap, Gfra4, Taf8, Edf1, Ccdc71, Cdhr5, Etfb, Snrnp27, Axl, Nrde2, Hey2, Tmcc1, Ache, Pik3r1, Nudt16,
Pom121, Cenpu, Lrrc23, Tars3, Ninl, Arrb1, Rad54b, Exo1, Otop2, Atosb, Cep95, Armcx2, Dnai2, Trp73, Sap30, Pgpep1, Gtf2e2, Vcpkmt, Plekhg5, Jade1, Otub2, Nipsnap3b, Tomm7, B4galt1, Hsp90aa1,
Dnajc27, Snx15, Tada2a, Mapt, Surf2, Diaph2, Jpt1, Zfp414, Afg3l1, Cpeb1, Zfp235, Crip2, Foxj1, Epb41l4b, Marchf7, Acy1, Arpp19, Tmem44, Heatr6, Uqcrq, Zer1, Rprm, Dnaja3, Akt2, Casp8ap2,
Pjvk, Rsrp1, Mcc, Synrg, Abcb4, Toe1, Rars1, Clstn2, Pnpla7, Fut9, Osgin2, Tgfb1, Adra1b, Zfp473, Entpd7, Pfdn4, Lap3, Zfp62, Mknk2, Zbtb6, Lrrtm3, Nup214, Rab3il1, Trip12, Kyat1,
Bmal2, Ca7, Hook2, Klc2, Usp45, Acbd3, Nhp2, Sptssa, Ttf2, Kif23, Litaf, Lyrm7, Tspan33, Eif4enif1, Hax1, Trim7, Parl, Lrrc8b, Tma16, Pgap1, Ccdc163, Rbsn, Prkcd, Ap1s1, Trmt1l,
Wbp4, Tor1aip2, Arhgef11, Maip1, Man2a2, Ebag9, Gm9776, Ror2, Tmtc4, Ndufa1, Fxr1, Gosr1, Myh14, Gm2a, Nipsnap1, Mims1, Dlgap2, Tchp, Map3k6, Wdr5, Cpeb3, Agbl5, Arl4d, Mks1, Vsig10,
Relch, Aasdhppt, Akt3, Dohh, Rxra, Stx4a, Prkce, Letm1, Grk4, Usp14, Setd1a, Slc6a15, Rhno1, Med9, Ece2, Stoml2, Zfp36, Gng7, Tmem232, Psmb1, Pnn, Dhcr7, Mzf1, Hspb8, Tpd52l1,
Anapc13, Lsg1, Plekho2, Rpl18, Trmt13, Rars2, Tapt1, Trmt44, Zfp444, Stim1, Pet117, Ero1b, Rps19bp1, Romo1, Lhpp, Rxylt1, Mrpl22, Nme1, Obsl1, Abca3, Tax1bp3, Cfap97d2, Atxn7l1, Clgn, Otof,
Utp18, Deptor, Cdk9, Usp19, Lzts1, Siah1a, Cct2, Sergef, Eftud2, Btbd7, Pamr1, Rnf115, Kdelr1, Pde1b, Ykt6, Rps17, Rin1, Tnk2, Sgk1, Cnep1r1, Rph3al, Scnm1, Pfdn2, Syncrip, Hnrnpk,
Ift70a1, Stk38l, Ethe1, Ptprn, Cldn11, Adsl, Gabrg3, Erich2, Gch1, Fryl, Hid1, Slc25a19, Pi4k2a, Lrrc14, Pspc1, Mmachc, Tcerg1, Khdrbs2, Cdk1, Pole4, Gatad2a, Prr36, Spag9, Cracdl, Srprb,
Pelp1, Akt1, Zscan26, Hspa14, Bhlhb9, Chic2, Emc1, Ca9, D5Ertd579e, Ppp1r3c, Snu13, Atp6v0a2, Ddr1, Pxn, Aasdh, St3gal2, Inpp5b, Gtpbp2, Calb1, Rrp1b, Gabpb1, Radil, Rnf187, Schip1, Camk1,
Neurl1a, Tgm5, Nprl2, Med22, Bcl7b, Tspan14, Smim30, Ticam2, Fbxo6, Tbc1d19, Pros1, Zmiz2, Bmpr1a, Rps4x, Pgbd1, Stard10, Gorasp1, Cfap300, Zfp24, Pfkfb2, Slc1a4, Cbx7, Emc6, Reps1, Pcna,
Spr, Dgcr6, Apba1, Dtnbp1, Rpn1, Zfp51, Fam91a1, Galk2, Arl4a, Fbxo47, Med18, Elovl5, Rpl21, Ncstn, Ugt1a2, Hjurp, Ap1b1, Zfp518b, Triqk, Cdc26, Myl6b, Zfp277, Usp8, Stard6, Cpsf1,
Gm14326, Tmem65, Mboat2, Rpusd2, Plgrkt, Sgo1, Eaf2, Pigz, Gramd1b, Astn1, Mrps15, Txndc12, Armc2, Haus5, Csrnp1, Stk40, Nt5m, Herc2, Zfp661, Rptor, Ints14, Mei1, Cbx5, Pdlim4, Tsn,
Prkcq, Ano6, Apba3, Kbtbd7, Creb1, Unc80, Ascl4, Gm43720, Hspe1, Bbof1, Ly6g6d, Trpm8, Dnaja4, Ctdsp2, Ipmk, Copg1, Pla2g15, Ddx31, Atxn3, Uck1, Dtymk, Psma6, Gse1, Timm23, Cdk4,
Prom1, Ddx20, Rbm48, Fndc3a, Socs5, Tbca, Pi4kb, Olfml2b, Chchd7, Dglucy, Negr1, Ints9, Ppdpf, Prrc2a, Slc16a11, Tob2, Tle1, Yipf2, Myo9b, Ski, Phtf1, Mef2d, Nuf2, Tafa2, Tyms,
Tufm, Gpkow, Arl5b, Gmnn, Ccdc148, Fbxo30, Dazap1, Aplf, Arhgef10l, Klhl36, Zfp236, Ddhd2, Slc35d1, Alg8, Cnnm3, Sack1h, Gpcpd1, Srebf1, Hmces, Mtr, Ifitm7, Gm9903, Acot13, Hsd11b1, Pdcd2,
Dnajc5, Unc50, Mtrf1l, Map3k2, Nab2, Atxn7l2, Galnt15, D17H6S53E, Hr, Ppp1ca, 4930408O17Rik, Cfap410, Rhog, Phf3, Nek8, Elfn1, Polr2a, Esd, Rap1a, Zscan21, Abhd4, Lrrc66, Ovca2, Gatm, Msantd2,
Mis18bp1, Ranbp1, H3c2, Gls, Fth1, Znrf1, Tmem87b, Tmem217, Uspl1, Cyb561d1, Fbxo3, Gsto2, Uvssa, Mtch2, Nwd1, Kcnn1, Gm11175, Large2, Mtmr9, Kdelr3, F8, H2az2, Yy1, Arl2, Depdc1b,
Marveld2, Ago4, Bltp1, Slco5a1, Yipf3, Zscan12, Dnah17, Lsr, Cnnm4, Pou2f2, Zfp329, Rhbg, Marchf3, Cib2, Ubxn1, Wdr55, Coa4, Rabggtb, Prkcsh, Gm21981, Tbcd, Sco1, Psmd1, Zfp799, Xirp1,
Cdkn2d, Fbxl3, Cep170, Nipa2, Entpd1, Ugdh, Chmp2b, Sprn, Lyzl4, Cspp1, Smim33, Krt19, Ccdc150, Srfbp1, Cd83, Ifrd2, 9430015G10Rik, Magohb, Lin54, Sorbs2, Pank1, Gpatch1, Mocs1, Snrpa, Asphd2,
Bop1, Rhod, Sgip1, Drc2, Cdh7, Impa1, Fosl1, Hagh, Kmt2a, Napg, Cgrrf1, 4931422A03Rik, Wfs1, Dcaf13, Abtb3, Mrpl33, Ccdc85a, Stab2, Rmp64, Tmem141, Psen1, Tollip, Ankrd9, Ptdss2, Slc38a12,
2210016L21Rik, Zfp27, Stard3nl, Ddx59, Lrrc58, Arhgap32, Lims1, Tbx1, Harbi1, Fat1, Tppp3, Faf1, Ccser1, Zfp872, Kdm4b, Ntaq1, Lhfpl2, Ppp1r3e, Naa20, Capn7, Npdc1, Ipo5, Ube3c, Kansl3, Bms1,
Ergic1, Gtf2b, Ppm1l, Zbtb4, Setd5, Depdc1a, Pmpca, Rgs10, Tubg2, Mrpl30, Zbtb20, Gcgr, Kif1c, Wdr11, Asb13, Swt1, Nol12, Ccnf, Ankhd1, Nol10, Dmwd, Apba2, Riiad1, Fut8, Gba2,
Ldhd, Tnfaip8l2, Grik4, Ttpal, Hmbox1, Tsfm, Prr11, Rhebl1, Nisch, Dennd2b, Ndufa6, Cltb, Zbtb7c, Nsa2, Epha8, Tcea2, Cad, Cbl, Bmp2k, Tfip11, Ice1, Erlec1, Scrib, Nr1h4, Nkapl,
St7, Gcc1, Sars2, P2ry1, Tctn3, Calm3, Exoc7, Limk1, Etnk1, Wfdc3, Rnpep, Malsu1, Fads2, Zfp423, Vps50, Rbm39, Smim14, Bora, Stkld1, Ppp2r5e, Plk3, Mrps33, Tox, Lman2, Gli2,
Ifit2, Gm15217, Mif4gd, Tmem129, Fastkd3, Sepsecs, Ndufa7, Pex19, Zranb3, Clpx, Snx4, Ttll11, Tmem39b, Brsk2, Ccpg1, Gpld1, Ro60, Fchsd2, Ggt7, Slc35a4, Enpp5, Ap3s2, Mmp9, Speg, Sprtn,
Zfp449, Azin1, Zfp764, Kif11, Uchl5, Arfrp1, Eps15, Pdcd2l, Unc5c, Itpr1, Mrpl58, Zbtb7b, Exoc6b, Ttll9, Ercc8, Il12a, Phrf1, Slc35a3, Wwp2, Kras, Utp14b, Nudt13, Cx3cl1, Mbtd1, Scaf4,
Dhx40, Ogt, Elapor2, Prrg4, Stag3, Gdf10, Elmo2, Dagla, Rps2, Timcc, Mettl3, 1810010H24Rik, Uqcrc1, Rbks, Rab11a, Zfp786, Max, Prr3, Mpc1, Wiz, Scfd2, Ift22, Msh3, Resf1, Prpf31,
Rnase4, Cacfd1, Traip, Paf1, Pop1, Ap3b1, Mzt1, Zfp12, Fndc1, Kcnq2, Cep76, Kcna2, Eif1ad, Irf2bp2, Dynlt1, Vwa8, Purg, Ublcp1, Pgp, Tomm6, Rad54l, Cldn12, Wipf2, Chek2, Eif2b3,
Champ1, Tigd5, Inafm2, Map4k2, Afg1l, Zkscan2, Tvp23a, Rsl1, Zhx3, Vegfb, Rbmxl1, Ldb1, Dtwd2, Lama5, R3hdm1, Adgrb3, Tcte2, Eef1akmt4, Sec63, Abt1, Cox4i1, Hccs, Catsper2, Mnmip1, Cbx1,
Arf6, Mogat1, Glt1d1, Ankrd37, Hsd17b4, Nfia, Nim1k, Ankle2, Cyth3, Slc31a1, Mnd1, Pet100, Ube2k, Slc39a13, Mlh1, Tbc1d10b, Tcf12, Sct, Emc3, Ap1g2, Gnai1, Timp4, Phkg2, Nmral1, Drd1,
Elovl6, Znrd2, Rbm25, Cdc42ep3, Ksr2, Scgb1c1, Pnkp, Ap2s1, Vps26a, Sec62, Nol6, Fam98c, Acvr2b, Engase, Rnf208, Anxa9, Rnft2, Mef2a, Col8a1, Lyrm9, Sdhaf4, Lrrc49, Afp, Otog, Rcc1l,
Hacl1, Sack1a, Spdya, Zfp974, C1qbp, Dixdc1, Acp6, Fuom, Med12l, Rps6ka3, Drosha, Ift140, Pogk, Acad9, Pdxdc1, Zfp82, Necab3, Pot1a, Calb2, Ncbp2, Tut7, Smarca4, Isl2, Agps, Cep85l,
Elof1, Ubap2l, Myo10, Zkscan1, Cacna1e, Dph2, Xpnpep1, Rpl29, Catip, Rfxap, Mgat1, Lamb3, Wdr12, Dap, Tmem101, Atg14, Shisa5, Rrp15, Zfp667, Rpgrip1l, Prdm11, Tmub1, Cdk2, Rnf112, Lztfl1,
C1ql1, Mmp11, Rfesd, Gabra4, Spmip7, Pi4k2b, C1ql4, Orc5, Phyhipl, Twf2, Fbln7, Klhl18, Spire2, Atf6b, Rusc1, Hacl2, Ndufaf4, Plagl2, Entr1, Jag2, Il19, Mast2, Ppib, Rragc, Smc6,
Tmem8b, Taf13, Tacc3, Rnf144b, Ankib1, Hip1, Srek1ip1, Cnot9, Pacrgl, Acp2, Sgta, Tsc22d2, Rabggta, Vezt, Ttf1, Fcf1, Pak1ip1, Creld2, Ppp2ca, Spcs1, Mtus1, Tbk1, Mthfd2l, Tdp1, Smc5,
Lrfn3, Arhgef19, Stk25, Ddx18, Psmg2, Ranbp17, Nup35, Spata7, Rcbtb2, Pabir1, Sf3b3, Mapkapk5, Blmh, Cfap97d1, Amdhd1, Mtif2, Pnma8b, Syt14, Pip5k1b, Fancg, Map3k1, Podxl2, Asph, Gas2, Leng8,
Abca4, Senp6, Snapc4, Fastkd1, Cul2, Kat8, Spring1, Tubgcp2, Tsga10ip, Atg10, Oprl1, Cmtr1, Cct8, Nicol1, Lrrc73, Chordc1, Ccs, Srcap, Mtpap, Ccnt1, Med11, Lrrc28, Kirrel3, Pdzd8, Cnot4,
Atad5, Timm44, Drd2, Cox5a, Ost4, Asns, Hspa9, Zfp174, Tti1, Jmjd4, Anapc1, Ap5b1, Slc31a2, Usp22, Rbfa, Grm8, Nudt7, Polr3c, Usp34, Myl6, Ankef1, Zfp644, Cabin1, Crem, Lin7c,
Zfp3, Pithd1, Lats2, Srr, Ppp4c, Fbxo4, Nup210, Wdr41, Adk, Ahi1, Rpl5, Fzd4, Manba, Lactb2, Slc17a5, Zmat4, Eif3f, Pafah2, Chrm2, Eif2ak4, Slc35e2, Rad51d, Zfp628, Rorc, Mroh7,
Mrps34, Cdkal1, Epb41l4a, Dnajb4, Zfp354a, Usp47, Smg6, Stx11, Vps37c, Ucp2, Mrpl48, Sys1, Epb41l1, Zfp618, Zcchc14, Ctdspl2, Dph7, Phyh, Knop1, Clasrp, Ppp1r12a, Zmiz1, Csnk2a2, Tfap4, Clip3,
Aph1a, Mroh8, Washc3, Foxj2, Eif2ak1, Mrpl23, Pou2f1, Mmd2, Kbtbd6, Mc5r, Rbm15b, Pik3r3, Asl, Thumpd3, Togaram1, Pcyt2, Eral1, Adamtsl5, Ints5, Nars1, Polr3gl, Kcnh1, Rpp14, Cct4, P4ha2,
Cfap77, Rapgef4, Hook3, Grin2c, Csnk1g1, Auts2, Kcns1, Fam241b, Tmod3, Gpr156, Atxn1, Pcyox1l, Kiaa1522, Prpf39, Rpap3, Atoh1, Mrpl55, Ralgapa2, Cdc7, Thumpd2, Chp1, Mrps23, Uba6, Zhx1, Eefsec,
Fgf3, Stip1, Plekhm3, Atp6v1e1, Arf1, Ints4, Bcl2l15, Amz2, Rarb, Iffo1, Mfn2, Arfgef3, Fcor, Crcp, Cyth1, Pls1, Pcsk4, Csmd1, Igsf8, Zfpl1, Vrk3, Zfp300, Lemd1, Slc25a3, Gin1,
Gabarapl2, Otud4, Kif15, Nedd1, Sh3gl1, Mutyh, Map3k8, Zranb2, Nop56, Rab3a, Akirin2, Slc25a22, Srp68, Plekhf1, Blcap, Orc3, Rnf24, Slc25a40, Zfp740, Ddah2, Xab2, Rhobtb1, Gtpbp10, Hmgcl, Lrp3,
Mrps7, Pld5, Txndc16, Smim12, Urb1, H4c1, Pimreg, Thap4, Dhx37, Msmo1, Mcm4, Hpca, Kif17, Gns, Prune2, Ccdc38, Fam171a1, Cdyl2, Ecd, Kcnab2, Abca5, Ngly1, Ube4a, Psmc3, Rc3h2,
Rnf123, Cep72, Rasl12, Rab11fip2, Ift46, Relb, Miga1, Kat7, Afap1l1, Rybp, Snx24, Eif1a, Nrn1, Sec24c, Efr3a, Tmem170, Wdfy1, Epm2aip1, Brwd1, Cdip1, Parp3, Tcf4, Acap3, Sertad1, Noc3l,
Sae1, Klhl8, Zfp184, Troap, Zfp663, Palm3, Agpat3, Cep85, Glrx2, Prepl, Slc6a17, Sh2b1, Nrf1, Prickle3, Fech, Alg12, Knstrn, Lipt1, Rwdd3, Ppp1r16a, Tuba4a, Fads6, Rab26, Mtx3, Plxna3,
Mettl21a, Gatc, Marchf8, Faim, Ttc14, Olfm3, Rtn4r, Fnip2, Ctsb, Arhgef1, Pip4k2c, Gaa, Ppp2r1a, Zfp563, Phb2, Gprc5c, Atf7, Camkk1, Fhad1, Vim, Apc, Polr3b, Gja4, Tubgcp5, Cdc25a,
Actr2, Hes6, Kmt2e, Asah1, Ube2a, Ppm1h, Gba1, Abr, Mthfsl, Shoc2, Tbc1d23, Tipin, Enpp4, Necab2, Chadl, Robo2, Chst11, Akap13, Adgra1, Ifnar1, Lrrk2, Ppp6r3, Selenos, Mphosph8, Tmeff2,
Msrb2, Mrps24, Nap1l1, Sfxn2, Ash1l, Aldh7a1, Nek6, Cox16, Hadha, Cog1, Tmem220, Ddx50, Gpatch8, Inpp5f, Dennd1b, Slc60a1, Svil, Fbxo27, Nrxn3, Tacc1, Gm29427, Tob1, Dhrs1, Meaf6, Nbeal2,
Mtm1, Slc25a12, Tmem14a, Ppa2, Pmf1, Tmem120a, Zfp956, Rmc1, Ilkap, Mndal, H13, Dnajb9, Dhx35, Snrpg, Lclat1, Cfap157, Rhot1, Ppp1r35, Tdrd3, Rnf38, Nlgn3, Rims4, Tmx4, Nnt, Taok1,
Entpd5, Rpp30, Gnmt, Gtf2h1, Atg13, Txnl1, Gid4, Npy1r, Marveld1, Chrnb2, Carmil1, Gm5447, Extl2, Dgka, Tead2, Agrp, Brinp1, Dusp14, 3110070M22Rik, Dusp13, Kpna7, Cwc27, Ap5m1, Spmap2l, Bcs1l,
Skic8, Washc4, Nqo2, Smn1, Paics, Tm2d1, Sertad3, Slx1b, Efna1, Fiz1, Ikzf2, B3gnt7, Spef1l, Ing5, Comt, Gpc5, Sdhaf2, Alg3, Zfp9, Psmc1, Slc6a19, Cdc14b, Adam17, Osbpl1a, Gdf11,
Apbb1, Tex264, Ostm1, Pomk, Pram1, Sspn, Ss18, Anapc10, Gpc2, Il16, Mms19, Rbm26, Coq2, Kifbp, Sema6a, Ciapin1, Fbxl4, Hikeshi, Arl13b, Rassf3, Surf1, Fbxl2, Psmd9, Zfp213, Lck,
Morc4, Sirt4, Tmem229a, Eps8l2, Dnajc9, Txndc11, Coro1a, Ramac, Rbbp5, Dusp26, Banp, Lgalsl, Fbrsl1, Anks6, Slc5a6, Fimp1, Taf6, Snapc5, Cdc73, Tmem108, Tigd2, Smg9, Egln1, Kcnk15, Gins4,
Nsmaf, Spata24, Kcnip4, Nod1, Hmgn2, Hdhd5, Hras, Btf3l4, G6pc3, Ankrd12, Il20ra, Lgi2, Ntng2, Scp2, Yeats2, Prxl2b, Dync2h1, Mier2, Gabbr1, Plat, Zfp273, Sptbn1, Afmid, Traf2, Irgm1,
Ccno, Naa50, Cish, Galntl6, Cep120, Fbxl12, Gen1, Nsun6, Tmsb10, Trappc12, Slc30a7, Gapdh, Scnn1g, Mier1, Irf9, Rbm17, Ino80b, Camta1, Cebpb, Gm10941, Mak16, Tuba8, Fam149b, Mindy2, Nphp1,
Hddc3, Brd2, Dbf4, Trap1, Rps15a, Mtmr6, Mcm6, Pkp4, Ccnq, Ltbp1, Arhgef10, Sec22c, Efhc1, Tac4, Auh, Per3, Ptp4a3, Zc3h15, Rpl7a, Gldn, Itga1, Plin5, Pik3r2, Chac1, Btrc,
Zfp747, Adnp, Mob3a, Pigq, Epor, Ptbp2, Gsn, Filip1l, Tbc1d17, Bbx, Med17, Atp6v0b, Myl12b, Elapor1, Kxd1, Cpd, Vangl2, Pbrm1, Snta1, Clcn3, Aimp1, Disp1, Rhoc, Ranbp6, Tfe3,
Snap91, Shox2, Nrsn1, Gnaq, Klhdc1, Uhmk1, Lrig2, Dgkd, Nudt5, Trip11, Chrna9, Plagl1, Adipor2, Cntnap2, Insig2, Gpr85, Tsc22d3, Rmnd5b, Ddx42, Arl6ip6, Ncdn, Vwa3b, Smyd2, Dgcr8, Faf2,
Nit1, Lrrc20, Ugp2, Ckap4, Ldha, Rnaset2b, Fbxo36, Nemp1, Nfkbil1, Smpd4, Prelid3b, Nhs, Cul3, Poc1b, Kcnk10, Mrps5, Ndufaf8, Fam222b, Fkbp4, Fam53c, Krit1, A730061H03Rik, Smg8, Bpifb4, Ggct,
Eva1b, Pprc1, Mcph1, Rit1, Adamts2, Paip2, Efr3b, Tgfa, Marchf5, Fas, Mettl14, Jak3, Zfp420, Eml1, Phc2, Adgrg1, Atrx, Mtmr14, Ccdc171, Hmmr, Serf1, Atp23, Slc2a1, Zfp641, Tmem106b,
Elavl2, Ccin, Arnt, Vps9d1, Armc9, Trmt2a, Pam, Wdr35, Ptpru, Ywhae, Tmem170b, Btbd1, Nf2, Hexd, Itga8, Strip2, Myo1c, Fbxo46, Ppp3ca, AA474408, Zfp85, Tspoap1, Tmem169, Cdk20, Prss57,
Megf9, Aspscr1, Tepsin, Slc10a7, Larp1b, Txnrd2, Lrrc14b, Bcl2, Aqr, Osbpl6, Ptma, Zmym6, Caap1, Tbc1d16, Polg, Ube2d3, Ccn2, Mpv17l, Cecr2, Srrm1, Scai, Qki, Cnn3, Rph3a, Mrpl40,
Arhgap44, Tex261, Ptov1, Kcnmb4, Srsf4, Zc3h18, Kif1a, Cdon, Mapkbp1, Slc9a9, Get4, Epn3, Rufy2, Nop14, Mllt6, Aco2, Ebna1bp2, Zfp882, Zfp106, Capns1, Mettl23, Znhit1, Ubl4a, Calcoco1, Cab39,
Ngef, Dhx33, Aff2, Atp6v1c1, Zfp30, Gmfb, Slc7a6os, Fnbp4, Zfp367, Nol8, Cacna1d, Dok7, Reck, Chid1, Slc25a53, Cnpy3, Abl2, Nckap5l, Dnaja2, Rps19, Anapc7, Crlf1, Prickle4, Abca9, Rnf126,
Sult2b1, Cask, Gpr12, D7Ertd443e, Tmem214, Lysmd1, Nfkbid, Zfp524, Stambpl1, Mdh1b, Armh1, Cux2, Irf7, Tmem270, Dmtn, Matr3, Lrrfip2, Spg11, Mon2, Tbrg4, Fkbp1a, Cep295, Thrap3, Zfp37, Mapk6,
Stk3, Acads, Cdh10, Cdv3, Zfp511, Sephs1, Fv1, Tsen34, Map3k4, Slc25a36, Mtch1, Tmem9b, Fcgr2b, Timeless, Ift52, Mt1, Lekr1, Acox1, Cul5, Pecr, Epc1, Akap12, Calr, Dctn6, Dmap1,
Cdh23, Cox6b1, Gm13090, Zw10, Eri3, Nfrkb, Hps3, Mydgf, Arhgap29, Trex1, Sike1, Gper1, Stk4, Fancl, Cds1, Pde4d, Il11ra1, Vps25, Rnf19b, B4galt3, Zfp760, Rcl1, Fam13b, Cplx1, Snrpe,
Arpc1a, Khnyn, Epha4, Strbp, Tm7sf3, Shank2, Zfp326, Mavs, Rab11fip5, Mrps22, Vps51, Prima1, Hif1an, Mink1, Fam13c, 9530068E07Rik, Polb, Cep152, Myh3, Sgo2b, Msl2, Sar1a, Fbxo43, Mesd, Ahctf1,
Atad3a, Dtwd1, Wrn, Gnb1l, Mboat7, Brd1, Fam81a, Dzip1l, Chd2, Acer2, Dynll2, Pold1, Mapk8ip3, Tet1, Alg9, Grik2, Plekhg2, Mab21l2, Ggnbp2, Limd2, B4galnt4, Tfb2m, Coq10b, Fto, Sorl1,
Iqcg, Mecr, Mgat4b, Nol7, Zfp868, Ppp1r36, Tspan9, Mipol1, Cdk5, Mrpl44
